Inh L1-3 VIP CBLN1, allen brain
Homo sapiens, Human Reference Atlas ASCT+B tables

Located in: Primary motor cortex
Organ: allen brain
References: Bakken, Trygve E et al. 2021. “Comparative Cellular Analysis of Motor Cortex in Human, Marmoset and Mouse.” Nature 598 (7879): 111–19. https://doi.org/10.1038/s41586-021-03465-8.; https://doi.org/10.1038/s41586-021-03465-8

Gene markers (3):
HTR2C LOC284825 TAC3
